Organism: Homo sapiens
Source: ChEA3 tissue library, liver
Content: genes co-expressed with the factor in samples of this tissue

Co-expressed genes (300):
RP11-217O12.1, LIM2, KIR2DS2, SNRPGP10, RPS26P54, CTD-2027G2.1, AC010894.4, SRIP2, AC016716.1, CH17-262O2.2, RP11-441A11.1, RPL39P, RP11-397E7.2, RP11-328L11.1, RP11-419M24.5, RP11-175P19.2, LSM3P2, HMGN2P18, RP11-154D3.1, RP11-587P21.1, RP11-244N20.7, RP11-578F21.10, RPS3AP35, RP11-632K20.8, NDUFA5P11,
MRGPRX2, RP11-336N8.3, LSM3P3, TMEM256P2, RP11-270C12.3, RP3-418A9.3, TRDJ3, RANP6, PTBP1P, RP1-190J20.2, HCG4P3, HNRNPA1P67, TRGV5P, RP3-522P13.1, RP11-62C3.8, RP11-42D20.1, ITGB7, CDC42P5, TXNP4, RPL21P39, TRAJ33, RP11-771F20.1, CKS1BP6, CX3CR1, H2AZP3,
RP11-567G24.1, RP11-367G18.2, AC007318.5, RPL21P18, EIF4A2P1, RP11-807C20.2, PPIAP2, GSC, HNRNPA3P15, DPPA5P4, NT5CP2, AC026271.5, VN2R19P, AC005838.2, VN1R82P, RP11-274E7.2, AC090154.1, RP11-92K2.2, BRD9P2, MTCO2P2, RPS26P28, GZMM, KLRG1, PLAC8, JAKMIP1,
AC068522.4, AC027612.3, RPL21P131, DPH3P1, GZMH, BIN2P1, CTD-2012J19.2, TRGC1, DAP3P2, AC243756.1, RPS15AP1, TKTL1, TNFRSF4, NKG7, SEPTIN1, AC000041.8, SLC36A3, ACTBP1, RP11-402J7.2, RP11-345J4.6, DND1P1, FCRL6, KRT8P34, HCST, KRT2,
GZMA, TRDC, CTB-159G17.3, EFL1P1, HAUS6P1, LCP1, ARHGEF3, CCL4L2, XRCC6P2, ACTG1P24, EGLN3P1, MSNP1, CH17-12M21.1, C4orf50, RP11-277P12.6, USP41P, AC079250.1, CD300A, CD247, HOPX, TAF1L, RP11-266L9.1, CCL4, CORO1A, FTH1P1,
PRMT8, KIR2DP1, IL2RG, HAVCR2, RP11-618P13.1, TRGV5, TDRD12, CCND3, ACTR3, PMS2P11, RP11-182I10.2, RP11-745A24.1, SLAMF7, OSTF1, APOBEC3C, GIMAP7, CH17-8C20.5, COX7CP1, HNRNPA3P2, ITPRIPL1, ZNF157, RP4-742C19.12, PTPN6, FGFBP2, RP11-734J24.1,
GPR25, TRAT1, ARHGDIB, TBC1D10C, RAP1B, KIR2DS5, GNG2, APOBEC3G, PTGDR, MTCYBP3, CTSW, CHCHD2P6, DOK2, NCR1, RAC2, AL645728.1, TBX21, HLA-E, TMSB4X, PTPRCAP, SNX20, BIN2, PRSS30P, TRAF3IP3, KRT73,
UBBP2, CST7, RP11-162A12.3, AMZ2P2, CD244, TIGIT, KLRK1, TRGV8, FCRL3, TRGV7, RP3-499B10.3, RP11-599B13.6, AC008850.3, SEMA4D, MTND4P30, RP11-183G22.1, FCER1G, IL2RB, GIMAP4, RP11-294O2.1, HIGD1C, KRT72, SNX19P2, TRGC2, PIGY,
ST8SIA4, GLIPR2, TRBJ1-5, AC111200.2, EEF1A1P38, LRRC43, CTC-543D15.1, SERINC4, PRDM13, RP11-231P20.6, ITGAL, ADAM29, CALHM2, CD52, PLEK, ITGB2, GNPTAB, ACYP1, LAT2, RP11-79D8.2, ARHGAP30, ABI3, MYL12A, AL031664.1, AC016577.1,
PRKCH, LSP1, AL513412.1, S1PR5, IL16, BTBD9, CDC42SE2, CDK5R1, PTPN22, PLA2G12AP1, CTD-2370N5.3, SH2D1B, LAT, ASB2, STK4, GNLY, RPS3AP34, KLRF1, TRBC2, IL18RAP, GBP5, HSH2D, ACTG1P14, PATL2, ARPC2,
RP5-1059H15.1, CTD-3105H18.16, EEF1A1P24, AC013264.1, NFATC2, RP13-93L13.2, AC005176.2, DLL3, CIMIP5, PSMB10, ABI1, CD53, PRKAR1A, HMGB1P8, TXK, NOTO, STARD3NL, MAP4K1, LL22NC03-24A12.9, ARIH2OS, CYTIP, C1DP1, RP11-89K11.1, AC138517.6, CYRIB,
PVRIG, AL078584.1, AC011530.4, ACTBP14, GPR174, TSEN54, PRKCB, MAPRE2, RPA2, PNLIPRP1, PSME2P2, LCTL, LCK, SLA2, HSP90AB7P, NDRG3, MYO1F, CELF2, AC019109.1, RASAL3, TMC8, PRF1, TNFRSF18, LYPD4, DENND2D

Transcription factor: MIXL1 (Mix paired-like homeobox)
